# 5'-3' DNA/RNA helicase activity

Organism: Bos taurus
Source: Gene Ontology annotations
Aspect: molecular function
Evidence codes: IEA electronic annotation

Unwinding of a DNA/RNA duplex in the 5' to 3' direction, driven by ATP hydrolysis.

Genes annotated directly (2):
- SETX (senataxin): enables, IEA
- PIF1 (PIF1 5'-to-3' DNA helicase): enables, IEA

Identifier: GO:0033678
Synonyms: 5' to 3' DNA/RNA helicase activity; ATP-dependent 5' to 3' DNA/RNA helicase activity; ATP-dependent 5'-3' DNA/RNA helicase activity
Parent terms: is a DNA/RNA helicase activity
